GO term: vesicle membrane
Species: Candida albicans SC5314
Database: Gene Ontology annotations
Description: The lipid bilayer surrounding any membrane-bounded vesicle in the cell.
Identifier: GO:0012506
Parent terms: is a organelle membrane; part of vesicle
Child terms with annotated genes: cytoplasmic vesicle membrane (62)
Aspect: cellular component
Evidence codes: IBA biological aspect of ancestor

Genes annotated directly (1):
- CAALFM_C209930WA (uncharacterized protein): is active in, IBA

Further genes annotated to more specific terms (62):
SEC24, SEC26, CAALFM_C200870WA, SEC13, CAALFM_C304360WA, VPS36, SAR1, GEF2, CAALFM_C203410WA, CSU57, CAALFM_C503140CA, VPS22, SNF7, CAALFM_C604370WA, CAALFM_C307280CA, CAALFM_C301720CA, CAALFM_CR08430WA, APM1, VPS24, VPS13, CAALFM_C703970CA, CAALFM_C502830WA, ENT2, CAALFM_C104340CA, SEC22,
APL1, VTI1, PGA63, CHC1, APL5, ENT3, VPS2, VPS28, CAALFM_C108340CA, APL2, CAALFM_C500080CA, SEC23, CAALFM_C701660CA, MON2, USO1, CAALFM_C302080WA, FAB1, CAALFM_C602180WA, CAALFM_C406650WA, APL4, VPS23, BRO1, CAALFM_C107590CA, CLC1, APM4,
GVP36, CTA1, RET2, AGE1, CAALFM_C405160CA, CAALFM_CR03600CA, SEC27, CAALFM_C102510WA, CAALFM_C200490WA, CAALFM_CR03130WA, VPS4, SEC21
